Disease: Ovarian gonadoblastoma
Species: Homo sapiens
Database: DisGeNET, all sources
UMLS: C1518716
Class: Neoplastic Process

Score 0.1 to 0.3 (11):
- NR0B1 (nuclear receptor subfamily 0 group B member 1)
- NR5A1 (nuclear receptor subfamily 5 group A member 1)
- GATA4 (GATA binding protein 4)
- MAP3K1 (mitogen-activated protein kinase kinase kinase 1)
- SOX9 (SRY-box transcription factor 9)
- SRY (sex determining region Y)
- VAMP7 (vesicle associated membrane protein 7)
- WT1 (WT1 transcription factor)
- ZFPM2 (zinc finger protein, FOG family member 2)
- WWOX (WW domain containing oxidoreductase)
- DMRT3 (doublesex and mab-3 related transcription factor 3)
